Organism: Homo sapiens
Source: singleCellBase
Tissue: Kidney

Markers, PMID 31303547 (2):
- PAX6 (paired box 6)
- FGF5 (fibroblast growth factor 5)

Cell type: Ectoderm cells, Kidney
Papers: Generation of Human PSC-Derived Kidney Organoids with Patterned Nephron Segments and a De Novo Vascular Network
